Organism: Danio rerio
Source: FishEnrichr library GO Biological Process 2018
Set type: genes annotated to a Gene Ontology biological process

Genes (19):
dpm1, dpm2, dpm3, gpaa1, mppe1, pgap2, pgap3, piga, pigb, pigh, pigk, pign, pigo, pigt, pigu, pigv, pigw, pyurf, si:ch73-49o8

Set: GPI anchor biosynthetic process (GO:0006506)
